microRNA set: NSF
Species: Homo sapiens
Database: miEAA, NPInter mature

microRNAs (84):
- hsa-miR-892a
- hsa-miR-30e-3p
- hsa-miR-92b-3p
- hsa-miR-205-5p
- hsa-miR-483-3p
- hsa-miR-3145-3p
- hsa-miR-2278
- hsa-miR-370-3p
- hsa-miR-675-3p
- hsa-miR-579-3p
- hsa-miR-30d-3p
- hsa-miR-15b-3p
- hsa-miR-137-3p
- hsa-miR-335-3p
- hsa-miR-26b-3p
- hsa-miR-3065-3p
- hsa-miR-424-3p
- hsa-miR-103a-2-5p
- hsa-miR-4263
- hsa-miR-502-3p
- hsa-miR-29b-2-5p
- hsa-miR-582-3p
- hsa-miR-16-1-3p
- hsa-miR-23a-3p
- hsa-miR-4328
- hsa-miR-4306
- hsa-miR-412-3p
- hsa-miR-4259
- hsa-miR-215-5p
- hsa-miR-664a-3p
- hsa-miR-130a-3p
- hsa-miR-185-3p
- hsa-miR-607
- hsa-miR-135a-5p
- hsa-miR-623
- hsa-miR-25-3p
- hsa-miR-2276-3p
- hsa-miR-4307
- hsa-miR-338-3p
- hsa-miR-514b-3p
- hsa-miR-653-5p
- hsa-miR-192-3p
- hsa-miR-30c-2-3p
- hsa-miR-877-3p
- hsa-miR-33a-3p
- hsa-miR-135b-3p
- hsa-miR-1179
- hsa-miR-32-3p
- hsa-miR-195-3p
- hsa-miR-30c-1-3p
- hsa-miR-16-2-3p
- hsa-miR-363-3p
- hsa-miR-33b-3p
- hsa-miR-3202
- hsa-miR-548l
- hsa-miR-655-3p
- hsa-miR-130b-3p
- hsa-miR-576-3p
- hsa-miR-581
- hsa-miR-1206
- hsa-miR-514a-3p
- hsa-miR-4465
- hsa-miR-497-3p
- hsa-miR-526b-3p
- hsa-miR-1297
- hsa-miR-100-5p
- hsa-miR-6838-5p
- hsa-miR-145-3p
- hsa-miR-193b-3p
- hsa-miR-367-3p
- hsa-miR-596
- hsa-miR-323b-3p
- hsa-miR-4310
- hsa-miR-26a-2-3p
- hsa-miR-498-5p
- hsa-miR-23b-3p
- hsa-miR-1305
- hsa-miR-3138
- hsa-miR-205-3p
- hsa-miR-15a-3p
- hsa-miR-587
- hsa-miR-92a-1-5p
- hsa-miR-302f
- hsa-miR-107
